Hmga2 (high mobility group AT-hook 2)
Mus musculus, TransmiR v3, ChIP-seq

Level 1: binding at a predicted promoter (12):
mmu-mir-7023, mmu-mir-744, mmu-mir-1982, mmu-mir-678, mmu-mir-129-2, mmu-mir-6949, mmu-mir-709, mmu-mir-670, mmu-mir-145b, mmu-mir-101c, mmu-mir-3062, mmu-mir-6236
